Organism: Candida parapsilosis CDC317
Source: Gene Ontology annotations
Aspect: biological process
Evidence codes: IEA electronic annotation

Genes annotated directly (2):
- IRA2 (Ras GTPase activating protein): acts upstream of or within, IEA
- RAS1 (Ras family GTPase): acts upstream of or within, IEA

GO term: Ras protein signal transduction
An intracellular signaling cassette in which a small monomeric GTPase of the Ras subfamily relays a signal.
Identifier: GO:0007265
Synonyms: Ras mediated signal transduction
Parent terms: is a small GTPase-mediated signal transduction
